# TE-10

Organism: Homo sapiens
Source: Enrichr library DepMap CRISPR GeneDependency CellLines 2023
Set type: genes whose CRISPR knockout reduces the fitness of a cancer cell line
Resource: https://depmap.org/

Genes (376):
ABHD11 ACACA ACSL3 ADAT3 AGAP9 AIFM1 ALG10B ANO1 ANXA8L1 AP1G2 ARF1 ARHGEF7 ARMC5 ARPC2 ASCC3 ASNS ASPM ATG2A ATP23 ATP5MG ATP5PF ATP5PO AURKAIP1 BAD BARD1
BET1 BIRC6 BNIP2 BOLA3 BRAT1 BRCA2 C18ORF21 C1QBP C9orf78 CABP2 CACNB3 CAMLG CAPRIN1 CARM1 CATSPER1 CCDC12 CCDC51 CCDC6 CDK6 CENPF CHD8 CITED4 CLK2 CNIH2 CNOT11
CNOT2 COA3 COA5 COASY COG2 COG5 COG6 COG7 COP1 COQ2 COX18 COX6B1 COXFA4 CSKMT CTDNEP1 CTTN CWC25 CYC1 DCAF15 DET1 DHRS4 DNAJA1 DNLZ DPM2 DRAP1
EEF1A1 EFNA3 EFR3A EGFR EHBP1L1 EHMT2 EIF1AY EMC1 EMC4 EP300 EPC1 EPOP EXOC4 EXOC8 FADD FAF2 FAM25A FERMT3 FGF4 FGFR1OP2 FIS1 FKBP1A FOSL1 FOXO3 GART
GATAD2A GET1 GET4 GFM2 GOLGA6L6 GOLGA8N GOLT1B GOT2 GPR137 GRAP GRHL2 GSTP1 GTSE1 H1-2 HECTD1 HK2 HNRNPUL2 HOXC10 HSD17B10 HSD17B12 HSPA13 HUS1 IDH3A IGF1R IGHMBP2
IL18BP IMMT IMPDH2 INHBE INTS10 INTS15 INTS4 KATNB1 KLF5 KMT2B KMT5B KRAS KRTAP4-3 LARP4 LCE1F LCE2C LCE3A LENG8 LGALS9B LMNA LMNB1 LRRC10B LRRC37A2 LST1 LTAP1
LTBP3 MANF MAP3K11 MAP4K2 MARCHF5 MARCHF9 MBTPS2 MEAF6 METTL17 METTL5 MIB1 MICOS10 MLX MPHOSPH8 MRPL16 MRPL17 MRPL19 MRPL24 MRPL54 MRPL58 MRPS15 MRPS18B MRPS25 MRPS26 MRPS27
MRPS35 MRPS6 MTIF2 MUS81 MYBL2 MYEOV MYO1H MYRF NAALADL1 NAF1 NAMPT NASP NDE1 NDUFA13 NDUFA2 NDUFAF3 NDUFB1 NDUFB4 NDUFS2 NDUFV1 NFE2L3 NFRKB NIPBL NME2 NPM1
NR2C2AP NRDC NSMCE1 NSMCE2 NSRP1 NSUN4 NUP35 NUP58 OR4C6 OR4D9 OR4K1 OR4K2 OR4N2 OR5L2 OR8I2 OR9G1 OST4 PACS1 PARL PARS2 PC PCNX3 PDCL3 PDE12 PDS5A
PEF1 PFAS PIAS1 PIK3R4 PITPNM1 PITRM1 POLR1G POLR2M POM121 POTEH PPCS PPIH PRCC PRDX2 PRPF39 PSMB11 PTCD1 PTDSS1 PTMS PTP4A1 PTP4A2 PYGM PYURF RAB10 RAB6A
RAB7A RABIF RAD23A RANBP1 RARS2 RASGRP2 RBM10 RBM18 RBM34 RBSN RCC1L RCE1 RCOR2 RELA REV3L RFK RGP1 RHOA RNASEK RNF168 RPL13A RPL15 RPL21 RPL23A RPL35A
RPL36A RPL41 RPL6 RPL7L1 RPS10 RPS2 RPSA RRAGA RRN3 RSRC2 RTRAF SAMD4B SCGB1D1 SCYL1 SDHAF1 SDHB SELENOH SETD2 SETDB1 SHC1 SLC15A3 SLC25A5 SLC35A1 SLC38A2 SLC4A7
SMARCA4 SMG1 SMIM7 SNAP29 SNRPA SNRPD3 SNX32 SOS1 SOX2 SP1 SPAG5 SPATA31A7 SPCS1 SREBF1 STAG2 STRIP1 STX4 STXBP3 SUMO2 TACC3 TAF1D TAF6L TAFAZZIN TCERG1 TEN1
TFAP4 THRAP3 TIMM17A TLN1 TM2D1 TM7SF2 TMEM167A TMEM216 TMEM242 TPRKB TRAPPC2L TRIT1 TRMT10C TRMT6 TRNAU1AP TSC22D2 TSGA10IP TSLIG3B TUFM UBA6 UBE2H UBE2S UBIAD1 UBR5 UCHL5
UGCG UNC50 UQCC1 UQCC3 UQCRB UTP14A UXS1 VPS26A VPS45 VPS52 VPS53 VPS54 WDR26 WDR36 WDR70 WDR73 ZC3H13 ZFC3H1 ZFPL1 ZMYND8 ZNF217 ZNF593 ZNF730 ZNF91 ZNF98
ZNRD2
